Organism: Homo sapiens
Source: Harmonizome dataset GO Biological Process Annotations 2015
Set type: biological process

Genes (26):
BCL2, BCL2L11, CACNA1F, CASP3, CCNB2, CHST3, CORO1A, FADD, FOXP3, JAK3, NCKAP1L, P2RX7, PMAIP1, PPP2R3C, PPP3CB, RAG1, RC3H1, RC3H2, RIPK3, SLC46A2, SPNS2, STAT5A, STAT5B, TGFB1, TNFSF14,
ZC3H8

Set: t cell homeostasis
The process of regulating the proliferation and elimination of T cells such that the total number of T cells within a whole or part of an organism is stable over time in the absence of an outside stimulus. (Gene Ontology, GO_0043029)
Link: http://amigo.geneontology.org/amigo/term/GO:0043029
